Giant Platelet Syndrome with Thrombocytopenia
Rattus norvegicus, Rat Genome Database disease ontology annotations

Identifier: DOID:9005875
Parent terms: is a thrombocytopenia
Evidence codes: ISO sequence orthology

Genes annotated directly (1):
- Myh9 (myosin, heavy chain 9): ISO from ClinVar PMID:11023810
